Organism: Gallus gallus
Source: Gene Ontology annotations
Aspect: biological process
Evidence codes: IBA biological aspect of ancestor; IEA electronic annotation

Genes annotated directly (2):
- DYNC1I1 (dynein cytoplasmic 1 intermediate chain 1): involved in, IBA
- DYNC1I2 (dynein cytoplasmic 1 intermediate chain 2): involved in, IBA

Genes annotated directly: involved in, IEA (4):
- KIF1B (kinesin family member 1B)
- KIF3A (kinesin family member 3A)
- KIF1A (kinesin family member 1A)
- KIF1BP (KIF1 binding protein)

Further genes annotated to more specific terms (100):
- IFT122 (intraflagellar transport 122)
- LOC100858984 (dynein light chain 2, cytoplasmic-like)
- WDR35 (WD repeat domain 35)
- STAU1 (staufen double-stranded RNA binding protein 1)
- AP3S1 (adaptor related protein complex 3 sigma 1 subunit)
- HSPB11 (heat shock protein family B (small) member 11)
- RUFY4 (RUN and FYVE domain containing 4)
- PEX14 (peroxisomal biogenesis factor 14)
- WDR19 (WD repeat domain 19)
- AP3M1 (adaptor related protein complex 3 mu 1 subunit)
- FYCO1 (FYVE and coiled-coil domain autophagy adaptor 1)
- ARL8B (ADP ribosylation factor like GTPase 8B)
- AP3M2 (adaptor related protein complex 3 mu 2 subunit)
- RAB17 (RAB17, member RAS oncogene family)
- NDEL1 (nudE neurodevelopment protein 1 like 1)
- PURA (purine rich element binding protein A)
- KIF28P (kinesin family member 28, pseudogene)
- KIF2A (kinesin heavy chain member 2A)
- STAU2 (staufen double-stranded RNA binding protein 2)
- IFT57 (intraflagellar transport 57)
- HIF1A (hypoxia inducible factor 1 alpha subunit)
- HSPB1 (heat shock protein family B (small) member 1)
- CEP131 (centrosomal protein 131)
- BORCS5 (BLOC-1 related complex subunit 5)
- TCTEX1D2 (Tctex1 domain containing 2)
- ACTR1A (ARP1 actin-related protein 1 homolog A, centractin alpha)
- TMEM201 (transmembrane protein 201)
- TTC21B (tetratricopeptide repeat domain 21B)
- BLOC1S5 (biogenesis of lysosomal organelles complex 1 subunit 5)
- IFT172 (intraflagellar transport 172)
- BLOC1S6 (biogenesis of lysosomal organelles complex 1 subunit 6)
- SUN2 (Sad1 and UNC84 domain containing 2)
- NETO1 (neuropilin and tolloid like 1)
- IFT70A (intraflagellar transport 70A)
- HSBP1 (heat shock factor binding protein 1)
- IFT88 (intraflagellar transport 88)
- SPG11 (vesicle trafficking associated, spatacsin)
- NEFH (neurofilament heavy polypeptide)
- KIF5B (kinesin family member 5B)
- ACTR10L (actin related protein 10-like)
- IFT81 (intraflagellar transport 81)
- ACTR10 (actin related protein 10)
- IFT46 (intraflagellar transport 46)
- DCTN2 (dynactin subunit 2)
- DLG2 (discs large MAGUK scaffold protein 2)
- IFT52 (intraflagellar transport 52)
- BLOC1S1 (biogenesis of lysosomal organelles complex 1 subunit 1)
- MGARP (mitochondria localized glutamic acid rich protein)
- SPAST (spastin)
- DYL2 (dynein light chain 2 cytoplasmic)
- BICD1 (BICD cargo adaptor 1)
- IFT74 (intraflagellar transport 74)
- ARL8A (ADP ribosylation factor like GTPase 8A)
- HTT (huntingtin)
- IFT27 (intraflagellar transport 27)
- VAMP7 (vesicle associated membrane protein 7)
- SFPQ (splicing factor proline and glutamine rich)
- LCA5L (lebercilin LCA5 like)
- ARL8BL (ADP-ribosylation factor-like 8B-like)
- NEFL (neurofilament, light polypeptide)
- NDE1 (nudE neurodevelopment protein 1)
- HNRNPU (heterogeneous nuclear ribonucleoprotein U)
- DYNC2LI1 (dynein cytoplasmic 2 light intermediate chain 1)
- DTNBP1 (dystrobrevin binding protein 1)
- MREG (melanoregulin)
- DYL1 (dynein light chain 1 cytoplasmic)
- TRAK1 (trafficking kinesin protein 1)
- LOC107050879 (kinesin heavy chain)
- TRAK2 (trafficking kinesin protein 2)
- SUN1 (Sad1 and UNC84 domain containing 1)
- ICK (intestinal cell kinase)
- LCA5 (LCA5, lebercilin)
- SYBU (syntabulin)
- IFT140 (intraflagellar transport 140)
- ARMC10 (armadillo repeat containing 10)
- KIF16B (kinesin family member 16B)
- WDR60 (WD repeat domain 60)
- A0A8V0Z6U3
- RHOT2 (ras homolog family member T2)
- RHOT1 (ras homolog family member T1)
- BLOC1S2 (biogenesis of lysosomal organelles complex 1 subunit 2)
- PAFAH1B1 (platelet activating factor acetylhydrolase 1b regulatory subunit 1)
- PCM1 (pericentriolar material 1)
- BICDL1 (BICD family like cargo adaptor 1)
- SPAG17 (sperm associated antigen 17)
- RAB21 (RAB21, member RAS oncogene family)
- ARHGAP21 (Rho GTPase activating protein 21)
- HAP1 (huntingtin associated protein 1)
- MAP1A (microtubule associated protein 1A)
- WDR34 (WD repeat domain 34)
- IFT43 (intraflagellar transport 43)
- GRK2 (G protein-coupled receptor kinase 2)
- LOC107051449 (beta-arrestin-1)
- TMEM230 (transmembrane protein 230)
- AP3D1 (adaptor related protein complex 3 delta 1 subunit)
- A0A8V0YM68
- TRAF3IP1 (ubiquitin specific peptidase 40)
- DYNC1H1 (dynein cytoplasmic 1 heavy chain 1)
- SSX2IP (SSX family member 2 interacting protein)
- AP3B2 (adaptor related protein complex 3 beta 2 subunit)

GO term: transport along microtubule
The movement of organelles or other particles from one location in the cell to another along microtubules, driven by motor activity.
Identifier: GO:0010970
Synonyms: establishment of localization by movement along microtubule; movement along microtubule
Parent terms: is a microtubule-based movement; is a cytoskeleton-dependent intracellular transport; is a microtubule-based transport
Child terms with annotated genes: axo-dendritic transport (45); intraciliary transport (32); organelle transport along microtubule (49); protein transport along microtubule (6)
